# endoplasmic reticulum exit site (GO:0070971)

Organism: Caenorhabditis elegans
Source: WormEnrichr library Coexpression Predicted GO Cellular Component 2018
Set type: genes predicted for the term from their co-expression with genes already linked to it

Genes (140):
R06F6.8, eat-20, pyc-1, gcn-1, tftc-1, srpa-72, smd-1, nsun-2, mua-3, rpl-18, ama-1, ubxn-3, lev-11, top-3B, rps-3A, meic-1, sec-16A.1, hsp-1, blmp-1, F26A10.2, fzr-1, cmtr-1, aco-2, F22G12.4, pst-1,
chc-1, tfg-1, cdc-37, myrf-1, bcf-1, cul-3, hxk-2, uso-1, copa-1, rpl-9, K04C2.2, cct-8, hpo-11, rpsa-1, ego-2, nuo-5, agef-1, epg-3, mars-1, copg-1, rme-8, Y37E3.17, vbh-1, laf-1, dapk-1,
act-1, pdhb-1, vab-19, pph-5, rme-1, atn-1, arp-1, plx-1, rde-12, rab-1, mbl-1, hsp-6, gcy-12, unc-54, sec-23, spg-7, vab-10, elo-3, unc-116, tsp-14, mab-10, sec-31, skn-1, acly-1, Y16B4A.2,
ogdh-1, maph-1.1, col-99, cra-1, sqd-1, smp-2, rpl-7A, cdc-48.2, grh-1, rpl-4, cct-3, atx-2, mca-3, ntl-3, klf-1, cand-1, C18B2.5, atp-1, taf-6.2, mrpl-45, sel-2, pab-1, pad-1, rpn-1, rack-1,
lin-42, copd-1, copb-1, tat-5, larp-1, srf-3, dpy-13, pgm-2, fln-1, gfi-1, copb-2, hpo-29, nol-6, rfgp-2, men-1, rpl-8, rpl-13, psme-4, Y38F2AR.12, let-711, vha-11, nhl-2, nep-17, rps-4, ctsa-2,
cnt-1, hsp-60, unc-60, alp-1, gbf-1, zyg-8, ptc-3, set-27, ahcy-1, pis-1, ccct-1, tsn-1, cct-7, Y54E2A.4, lec-1
